Organism: Sus scrofa
Source: Gene Ontology annotations
Aspect: molecular function
Evidence codes: IBA biological aspect of ancestor; IEA electronic annotation

Genes annotated directly (1):
- RNMT (RNA guanine-7 methyltransferase): enables, IEA; IBA

GO term: mRNA 5'-cap (guanine-N7-)-methyltransferase activity
Catalysis of the reaction: S-adenosyl-L-methionine + G(5')pppR-RNA = S-adenosyl-L-homocysteine + m7G(5')pppR-RNA. m7G(5')pppR-RNA is mRNA containing an N7-methylguanine cap; R may be guanosine or adenosine.
Identifier: GO:0004482
Parent terms: is a N-methyltransferase activity; is a mRNA methyltransferase activity
